Gene set: Jarcho Levin syndrome
Species: Homo sapiens
Database: Enrichr library Rare Diseases GeneRIF ARCHS4 Predictions
Set type: genes associated with a disease
Resource: https://www.ncbi.nlm.nih.gov/gene/about-generif

Genes (200):
PPIL6, LSM3P2, RP11-701H24.9, DACT3, MTRNR2L3, RP11-77H9.1, HTN1, WFDC11, KCNJ16, KRT8P8, ARSH, METTL16, RABGGTB, DBP, POU2F3, SPDYE9, DAW1, MAB21L4, LRMDA, ZNF471, FLJ42102, RP11-455G16.1, AC067940.1, GSTT4, PAQR5,
SPACA6, RP5-1000K24.2, PLAG1, LIPT2, CA5A, ZNF414, WDR74, C6orf132, ZNF66, BLTP3A, GNL3, PTH, SPATA17, KIAA2012, DOCK8-AS1, PSMA6P4, HINT3, ABCA13, AGBL2, FCGR2A, NOP56, SCAND3, CCDC162P, SLC25A48, LDHAL6CP,
ZNF578, PCDHB1, CTC1, GSTO2, GCM2, AC093642.5, RP11-15E1.6, ABC7-42418200C9.1, CCDC144CP, EIF4A2, MORN3, MYO3B, SFI1, FBXO15, SPATA31D4, RP11-160N1.11, TCN1, OR2T3, AC007875.2, CCNL1, CNR2, S1PR3, RP11-261B23.2, AC004386.4, GK5,
BRS3, PANX3, AGMO, ZNF688, DNAH9, ZNF702P, AACS, TMEM107, GTF2IRD2, NOTO, KLLN, CCAR1, RP11-757C15.4, FAM228B, KCNE4, SPDYE8, CHGA, RP11-38O23.4, DNAH2, VPS26AP1, PHTF1, NPFFR1, RP11-252A24.2, AC109815.2, LRRC74B,
TCF23, BSPRY, HCAR1, SF3A3P2, PPIAL4G, CHST6, PGBD4, CFB, PLPP2, RAB12, RP11-324H7.1, OPRM1, STPG2, TIPE1, CYP46A1, NDUFS7, IPMK, TSPAN10, ARGFXP1, PIWIL1, GABPB2, CNIH3, SNHG32, CTC-281F24.3, TSLIG3C,
SIAE, DPP9, EFCAB12, SLC38A6, TAF1D, COL6A6, STPG1, ATP1B1, GOLGA2P5, AP4S1, EFCAB3, ADCY9, ODF2L, UBAP2, RP11-154D6.2, CASR, CDC5L, NWD1, ZNF75A, EPPIN, MTHFD2P1, MARVELD2, ZSCAN5A, ADRB1, CSKMT,
CHST5, FSD2, CFAP221, C19orf48P, DNAH3, ZNF774, CFAP20DC, BTN3A2, NFATC3, INSL6, SETP5, RP11-354K4.1, TRIM72, ALG14, CGB2, ATXN2, RP11-83M16.4, RP1-34L19.1, HMGB1P25, GBP6, HSD17B2, SPAG11A, LRRC61, WDR31, IQCF3,
C2orf81, ADGB, EIF5A2, INPP5J, SLC17A5, SPDYE11, RP11-433O3.1, TOGARAM2, PTPN3, FAM204A, ZBED10P, CCDC144BP, PRSS27, ADAM32, C12orf57, RP11-747H12.7, PLIN5, DNAL1, ENPP7P11, ZNF70, ZNF557, FAM217A, SYT12, TRAPPC3L, CFAP69
